GO term: detection of carbon dioxide
Species: Caenorhabditis elegans
Database: Gene Ontology annotations
Description: The series of events in which a carbon dioxide stimulus is received by a cell and converted into a molecular signal.
Identifier: GO:0003031
Parent terms: is a detection of chemical stimulus
Aspect: biological process
Evidence codes: IMP mutant phenotype

Genes annotated directly (3):
- egl-46 (Transcription factor egl-46): involved in, IMP PMID:25395666
- gcy-9 (Receptor-type guanylate cyclase gcy-9): involved in, IMP (part of detection of chemical stimulus involved in sensory perception; occurs in BAG; causally upstream of calcium-mediated signaling; has input flp-17; part of positive regulation of neuronal action potential) PMID:24240097
- tax-4 (Cyclic nucleotide-gated channel): involved in, IMP (part of detection of chemical stimulus involved in sensory perception; occurs in BAG; causally upstream of calcium-mediated signaling; part of positive regulation of neuronal action potential) PMID:24240097
